Organism: Mus musculus
Source: miEAA, miRTarBase mature

microRNAs (1):
mmu-miR-340-5p

microRNA set: Mcfd2
